Bradyarrhythmia (disorder)
Homo sapiens, DisGeNET, all sources

UMLS: C0079035
Class: Disease or Syndrome

Score 0.1 to 0.3 (1):
LMNA

Score below 0.1, mostly text-mined (9):
SCN5A, ACHE, KCNJ3, KCNJ5, KCNQ1, PTPN11, GIPC1, DUOXA1, CRPPA
